Organism: Caenorhabditis elegans
Source: WormEnrichr library Coexpression Predicted GO Biological Process 2018
Set type: genes predicted for the term from their co-expression with genes already linked to it

Genes (200):
AC3.5, ace-2, acn-1, act-1, act-5, acy-3, adt-2, aldo-1, alp-1, apa-2, asb-2, atgp-1, B0303.11, bar-1, bli-3, blmp-1, C05C8.7, C14B9.2, C14H10.3, C18B2.5, C38H2.2, camt-1, catp-1, catp-7, ceh-18,
cpna-1, csq-1, ctsa-2, ctsa-3.1, daf-12, deb-1, dep-1, dhcr-24, dig-1, dlk-1, dpy-18, dpyd-1, dre-1, dyc-1, dys-1, eat-17, eat-6, eef-1A.2, eff-1, egl-10, egl-13, egl-15, egl-19, egl-44, egl-8,
emb-9, epi-1, eps-8, exc-5, exc-7, F35H10.10, F43B10.1, F54D1.6, fbl-1, feh-1, fozi-1, frm-1, frm-3, fut-8, gas-1, gbf-1, gon-1, gon-2, got-1.2, grh-1, gsnl-1, gtl-1, haf-4, haf-9, hda-4,
hif-1, him-4, hlb-1, inx-16, itr-1, jph-1, K02F3.2, kcc-1, kcc-2, kgb-1, kin-2, kin-29, kin-36, lat-2, let-2, let-756, let-805, lev-11, lin-14, lin-2, lrp-1, mans-2, mbl-1, mca-2, mca-3,
mec-5, mig-6, mlc-1, mlc-2, mlk-1, mlt-7, mrp-1, mup-2, myo-1, myo-3, myrf-1, ncr-1, nep-2, nhl-1, nhx-2, nhx-8, nid-1, nkb-1, nkb-3, nlg-1, par-1, pat-12, pat-2, pcp-3, pde-6,
pept-1, pgp-10, phy-2, plc-1, prdh-1, pry-1, ptr-1, ptr-23, R07E3.1, rbc-1, rig-6, saeg-1, sca-1, sdha-1, sem-4, set-27, set-30, shn-1, slo-1, sma-5, sma-9, smp-2, snf-3, soc-2, syg-1,
T04B8.5, T16G12.1, tag-343, tat-2, tax-6, tdo-2, tln-1, tmc-1, tni-4, tnt-2, tnt-4, tpa-1, trak-1, tsp-14, tub-2, twk-8, uig-1, unc-105, unc-112, unc-13, unc-15, unc-22, unc-36, unc-43, unc-44,
unc-49, unc-52, unc-53, unc-54, unc-68, unc-70, unc-73, unc-82, unc-83, unc-89, unc-96, vab-10, vab-19, vha-12, vha-16, vha-20, vha-5, vha-6, Y16B4A.2, Y32F6B.1, ZC190.4, ZC434.9, zfh-2, zipt-13, zoo-1

Set: regulation of sarcomere organization (GO:0060297)
